Phenotype: increased bronchioalveolar stem cell number
Species: Mus musculus
Database: Mouse Genome Informatics, Mammalian Phenotype annotations of single-gene genotypes
Description: greater numbers of a respiratory stem cell found at the junction of the terminal (conductive) bronchiole and the respiratory bronchiole, which gives rise to alveolar cell types and Clara cells in response to lung injury
Identifier: MP:0010829
Parent terms: is a abnormal bronchioalveolar stem cell morphology

Genes whose perturbation gives this phenotype (1):
- Cdkn2c (cyclin dependent kinase inhibitor 2C): Cdkn2c<tm1Yxi>/Cdkn2c<tm1Yxi> PMID:17409423
